Organism: Candida albicans SC5314
Source: Gene Ontology annotations
Aspect: biological process
Evidence codes: IGI genetic interaction; ISS sequence or structural similarity

Genes annotated directly (1):
- CYC3 (holocytochrome c synthase): acts upstream of or within, IGI with SGD:S000000037 PMID:9786186; ISS PMID:9786186

GO term: cytochrome c-heme linkage
The linkage of cytochromes and other heme proteins to heme.
Identifier: GO:0018063
Synonyms: cytochrome c-haem linkage
Parent terms: is a protein-heme linkage; is a cytochrome complex assembly
